GO term: acetylcholine receptor regulator activity
Species: Canis lupus familiaris
Database: Gene Ontology annotations
Description: Interacting (directly or indirectly) with acetylcholine receptors such that the proportion of receptors in the active form is changed.
Identifier: GO:0030548
Parent terms: is a neurotransmitter receptor regulator activity
Child terms with annotated genes: acetylcholine receptor activator activity (3); acetylcholine receptor inhibitor activity (7)
Aspect: molecular function
Evidence codes: IBA biological aspect of ancestor; IEA electronic annotation

Genes annotated directly (5):
- AGRN (agrin): enables, IBA
- LYPD6 (LY6/PLAUR domain containing 6): enables, IEA
- LYPD6B (LY6/PLAUR domain containing 6B): enables, IEA; IBA
- PSCA (prostate stem cell antigen): enables, IBA
- TMEM35A (transmembrane protein 35A): enables, IBA; IEA

Further genes annotated to more specific terms (9):
A0A8I3NJ68, LOC102154767, LY6G6D, SLURP1, LYPD1, LY6E, CDK5, LY6H, GPIHBP1
